Gene set: PMC7606976-Data Sheet 8.XLSX-Protein-Cluster VII Up-regulated
Species: Homo sapiens
Database: Enrichr library Rummagene signatures
Study: PMC7606976
Set type: gene sets mined from supplementary tables of open-access papers
Resource: https://rummagene.com/

Labelled up (13):
FOXM1 MSH2 NRAS SETD2 SRSF1 BAK1 TP53 SCD IRS1 SNAI1 COPS5 FOXO3 G6PD
